# batimastat

Organism: Homo sapiens
Source: DSigDB
Evidence: text mining of abstracts

Genes named with it (2):
- MMP2 (matrix metallopeptidase 2): PMID 24983928, 24983928, 23606560, 23711955, 23249709, 23370482
- MMP9 (matrix metallopeptidase 9): PMID 20302758, 23606560, 23711955, 23249709, 23370482
